Cell type: Stromal cells, Kidney
Species: Homo sapiens
Database: ScType database
Tissue: Kidney

Expressed markers (7):
- COL1A2 (collagen type I alpha 2 chain)
- COL3A1 (collagen type III alpha 1 chain)
- COL6A3 (collagen type VI alpha 3 chain)
- LGALS1 (galectin 1)
- MEIS1 (Meis homeobox 1)
- TCF21 (transcription factor 21)
- TNC (tenascin C)
